# Kazal domain

Organism: Homo sapiens
Source: Harmonizome dataset InterPro Predicted Protein Domain Annotations
Set type: protein domain
Association: protein-protein domain associations by sequence similarity to domain signatures
Measurement: association by computational motif search

Genes (50):
- SLCO1B3 (solute carrier organic anion transporter family member 1B3)
- SLCO1A2 (solute carrier organic anion transporter family member 1A2)
- HTRA4 (HtrA serine peptidase 4)
- TMEFF2 (transmembrane protein with EGF like and two follistatin like domains 2)
- WFIKKN2 (WAP, follistatin/kazal, immunoglobulin, kunitz and netrin domain containing 2)
- SPINK5 (serine peptidase inhibitor Kazal type 5)
- SPINK6 (serine peptidase inhibitor Kazal type 6)
- SLCO1C1 (solute carrier organic anion transporter family member 1C1)
- HTRA3 (HtrA serine peptidase 3)
- FSTL1 (follistatin like 1)
- WFIKKN1 (WAP, follistatin/kazal, immunoglobulin, kunitz and netrin domain containing 1)
- C6 (complement C6)
- SLCO1B1 (solute carrier organic anion transporter family member 1B1)
- RECK (reversion inducing cysteine rich protein with kazal motifs)
- SPOCK2 (SPARC (osteonectin), cwcv and kazal like domains proteoglycan 2)
- SPOCK1 (SPARC (osteonectin), cwcv and kazal like domains proteoglycan 1)
- SPOCK3 (SPARC (osteonectin), cwcv and kazal like domains proteoglycan 3)
- SPINK4 (serine peptidase inhibitor Kazal type 4)
- SLCO5A1 (solute carrier organic anion transporter family member 5A1)
- FSTL3 (follistatin like 3)
- SPARCL1 (SPARC like 1)
- SPINK2 (serine peptidase inhibitor Kazal type 2)
- SPINK8 (serine peptidase inhibitor Kazal type 8 (putative))
- SLCO1B7 (solute carrier organic anion transporter family member 1B7 (putative))
- IGFBP7 (insulin like growth factor binding protein 7)
- KAZALD1 (Kazal type serine peptidase inhibitor domain 1)
- SLCO4A1 (solute carrier organic anion transporter family member 4A1)
- SMOC2 (SPARC related modular calcium binding 2)
- SPINK1 (serine peptidase inhibitor Kazal type 1)
- ACRBP (acrosin binding protein)
- SPINK14 (serine peptidase inhibitor Kazal type 14 (putative))
- SMOC1 (SPARC related modular calcium binding 1)
- CFI (complement factor I)
- SLCO2B1 (solute carrier organic anion transporter family member 2B1)
- FSTL5 (follistatin like 5)
- SPINK9 (serine peptidase inhibitor Kazal type 9)
- AGRN (agrin)
- FSTL4 (follistatin like 4)
- SLCO3A1 (solute carrier organic anion transporter family member 3A1)
- MSANTD3-TMEFF1 (MSANTD3-TMEFF1 readthrough)
- IGFBPL1 (insulin like growth factor binding protein like 1)
- SPARC (secreted protein acidic and cysteine rich)
- CPAMD8 (C3 and PZP like alpha-2-macroglobulin domain containing 8)
- SPINK7 (serine peptidase inhibitor Kazal type 7)
- SPINK13 (serine peptidase inhibitor Kazal type 13)
- SLCO2A1 (solute carrier organic anion transporter family member 2A1)
- FST (follistatin)
- HTRA1 (HtrA serine peptidase 1)
- SLCO6A1 (solute carrier organic anion transporter family member 6A1)
- SLCO4C1 (solute carrier organic anion transporter family member 4C1)

Link: https://www.ebi.ac.uk/interpro/entry/IPR002350
